Organism: Xenopus laevis
Source: Gene Ontology annotations
Aspect: molecular function
Evidence codes: IEA electronic annotation

Genes annotated directly (1):
- aptx.L (aprataxin L homeolog): enables, IEA

GO term: DNA-3'-diphospho-5'-guanosine diphosphatase activity
Catalysis of the reaction: a 3'-end 2'-deoxyribonucleotide-3'-diphospho-5'-guanosine-DNA + H2O = a 3'-end 2'-deoxyribonucleotide 3'-phosphate-DNA + GMP + 2 H+.
Identifier: GO:0120108
Synonyms: DNA-3'pp5'G guanylate hydrolase
Parent terms: is a pyrophosphatase activity
